Organism: Saccharomyces cerevisiae S288C
Source: Gene Ontology annotations
Aspect: biological process
Evidence codes: IMP mutant phenotype

Genes annotated directly (1):
- EFM2 (S-adenosylmethionine-dependent methyltransferase): involved in, IMP PMID:25231983

GO term: positive regulation of translational termination
Any process that activates or increases the frequency, rate or extent of translational termination.
Identifier: GO:0045905
Synonyms: up regulation of translational termination; up-regulation of translational termination; upregulation of translational termination
Parent terms: is a regulation of translational termination; is a positive regulation of protein-containing complex disassembly; is a positive regulation of translation
Regulates: positively regulates translational termination
